Disease: gray platelet syndrome
Species: Danio rerio
Database: Alliance of Genome Resources disease annotations
Description: A blood platelet disease characterized by selective deficiency in the number and contents of platelet alpha-granules, macrothrombocytopenia, enlarged platelets, myelofibrosis, splenomegaly, and increased bleeding time that has material basis in homozygous or compound heterozygous mutation in the NBEAL2 gene on chromosome 3p21.
Identifier: DOID:0111044
Synonyms: BDPLT4; GPS; gray platelet syndromes; grey platelet syndrome; grey platelet syndromes; platelet alpha-granule deficiency
Parent terms: is a autosomal recessive disease; is a blood platelet disease; is a syndrome; is a Inherited Blood Coagulation Disease
Evidence codes: IEA electronic annotation

Associated genes (2):
- nbeal2 (neurobeachin-like 2): implicated via orthology, IEA based on NBEAL2 (Hsa), Nbeal2 (Mmu)
- gfi1b (growth factor independent 1B transcriptional repressor): implicated via orthology, IEA based on GFI1B (Hsa)
